Organism: Homo sapiens
Source: miEAA, GO Annotations indirect mature

microRNAs (1):
hsa-miR-766-3p

microRNA set: histone H2AK5 acetyltransferase activity (GO:0043999)
